Gene set: TG(18:1(9Z)/22:5(4Z,7Z,10Z,13Z,16Z)/22:4(7Z,10Z,13Z,16Z))
Species: Homo sapiens
Database: Harmonizome dataset HMDB Metabolites of Enzymes
Link: http://www.hmdb.ca/metabolites/HMDB50152
Set type: metabolite
Association: protein-metabolite associations by manual literature curation
Measurement: association by literature curation

Genes (34):
- MOGAT3 (monoacylglycerol O-acyltransferase 3)
- CEL (carboxyl ester lipase)
- LIPF (lipase F, gastric type)
- CES1 (carboxylesterase 1)
- PNLIPRP2 (pancreatic lipase related protein 2 (gene/pseudogene))
- APOC3 (apolipoprotein C3)
- LIPA (lipase A, lysosomal acid type)
- LIPC (lipase C, hepatic type)
- MOGAT2 (monoacylglycerol O-acyltransferase 2)
- APOB (apolipoprotein B)
- APOE (apolipoprotein E)
- MTTP (microsomal triglyceride transfer protein)
- PLB1 (phospholipase B1)
- PNPLA3 (patatin like domain 3, 1-acylglycerol-3-phosphate O-acyltransferase)
- APOA1 (apolipoprotein A1)
- APOA4 (apolipoprotein A4)
- APOA5 (apolipoprotein A5)
- DGAT1 (diacylglycerol O-acyltransferase 1)
- PNLIP (pancreatic lipase)
- CPT1B (carnitine palmitoyltransferase 1B)
- CD36 (CD36 molecule (CD36 blood group))
- MGLL (monoglyceride lipase)
- PNPLA4 (patatin like domain 4, phospholipase and triacylglycerol lipase)
- SLC27A1 (solute carrier family 27 member 1)
- CETP (cholesteryl ester transfer protein)
- LPL (lipoprotein lipase)
- CPT2 (carnitine palmitoyltransferase 2)
- LIPE (lipase E, hormone sensitive type)
- CPT1A (carnitine palmitoyltransferase 1A)
- MOGAT1 (monoacylglycerol O-acyltransferase 1)
- P4HB (prolyl 4-hydroxylase subunit beta)
- PNLIPRP1 (pancreatic lipase related protein 1)
- DGAT2 (diacylglycerol O-acyltransferase 2)
- LIPG (lipase G, endothelial type)
